Transcription factor: ZNF316 (zinc finger protein 316)
Species: Homo sapiens
Database: ChEA3 tissue library, cervix
Content: genes co-expressed with the factor in samples of this tissue

Co-expressed genes (300):
PPP1R9B, RP11-274B21.3, RAB43, ZNF710, ST6GALNAC6, VPS51, GRAMD1A, LGI4, SPNS1, BMP8A, ZBTB46, CFAP410, PCBP4, TEX14BP, E2F4, LMNTD2, HOXD3, VWF, BCR, BAHD1, NUDT14, ARHGEF19, CLEC3B, RIPOR1, ROBO4,
IGKV2-30, INPP5A, NAA60, PAX9, CTD-2575K13.6, RGS6, IGKC, KLK12, CICP14, TMEM256-PLSCR3, HSD11B2, TRIOBP, HOXB3, RAB3A, PYY2, SELENON, NRXN2, ZBTB45, HOXA6, BEND3P3, PI16, KRT13, SUN2, APOD, ZSWIM9,
NRG2, NOS2, OVCA2, THAP3, IGKV2D-28, ZNF423, ISL1, TEKT4, ZNF275, LTF, FLT4, CBR3, IGHG4, CSPG4, PGR, TBC1D14, ALX3, SLIT3, IGFBP7, CRAMP1, NEURL1B, TSSK2, GAL3ST2, OR8T1P, AP000347.4,
CSPG4P13, DEXI, CDK3, RP11-574K11.31, ACTG2, IGKV1-16, ZP3RP, RP11-231C18.3, TMEM132C, CYP4F12, KRT6C, IGKV1D-8, ESRRAP2, AF011889.5, MYL9, CSPG4P10, SBSN, PRR13P1, ABHD16A, IGKV1-6, HOXB4, CROCC, SLC35F4, CTB-75G16.1, ANTXRL,
ZSWIM8, ADGRF5, IGF2, RP13-726E6.2, RP11-309L24.4, C1QTNF3-AMACR, CD27, ALDH3B2, GPR78, CHL1, RP11-104G3.2, SEC16B, RASA4CP, PDPR, YPEL3, NRN1L, ACTG1P3, KRT78, SULT1A2, ACMSD, RIOX1, GPR146, RP11-250H24.2, FOXD3, RP11-392E22.5,
TEN1, AK1, PRPH, TAL1, PDPK2P, CCL14, VPS11, ADAMTS17, KRTAP5-2, IGKV1-17, RPS9P1, PLA2G4E, RP11-949J7.8, MATN1, TGFBR3L, CILP, LA16C-60H5.7, FREM1, PCGF3, RP4-777O23.3, KRT4, RP11-322E11.6, SSPOP, RPTN, SVIL2P,
RP11-123K3.4, MUC5B, CTD-2007N20.1, RP1-302G2.5, IGKJ3, RGS5, SLC7A4, VASH1, PPIEL, CYP4F35P, KCNK4, IGKV1D-13, ATE1OSP, SMURF1, MYH11, CHRM1, XXBAC-BPG181B23.6, TREH, DES, NDRG2, RAB40AL, RP3-465N24.5, AC093724.2, IGLJ2, PTCHD3P1,
RP11-795F19.5, IGKV1-27, RFX4, RP11-343C2.9, STRIP1, TPBGL, PLAC9, RP11-763B22.3, KRT18P57, PDPK1, STAB2, PKHD1L1, DBH, CACNA1G, ITGA9, CD101, ADAMTS19, IGHD, MUC3A, SMIM10L2B, KRT1, C3orf80, DSG1, PFN1P6, CDRT15,
KRTAP5-11, FOXS1, IGHJ6, NEURL4, MBLAC1, CLEC14A, CFAP99, AC213203.1, SPDYE18, RP11-236F9.2, RIMBP2, RP11-6B6.3, KDM8, ERICH6, CDR1, CALML3, AGAP9, HMGN2P35, CTC-250P20.2, FER1L6, RP11-478C6.2, C14orf180, AL365273.1, GUSBP9, RP11-17M15.2,
TTC36, RP11-81A22.5, HMGB3P20, RPL13, RP11-690I21.3, TUBA3D, RP11-141C7.2, CALCB, SMPDL3B, TMC3, ITLN2, SLC22A31, CRNN, SPON1, RP11-343C2.7, RP11-96C23.11, DRC11L, PFN1P3, SIGLEC16, PELI3, SIGLEC6, ENPP7P8, RPL23AP51, CRHBP, AP002884.2,
RP11-686G8.1, TMEM191B, RP11-551L14.8, ADAD2, FAM3D, RP11-206L10.8, KCNIP2, GASK1A, FAM90A2P, GJA4, ANKFN1, TFF3, PFN1P4, AC130709.1, SCGB2A2, IGHE, IGKV1-9, RP11-307N16.6, ORAI3, TCL1B, ACSM4, RP11-231C14.6, NOS3, AC131097.4, CYP4F29P,
RP13-33H18.1, KRT8P47, FAM86HP, RP11-403P17.5, IFITM4P, ENHO, SHISA6, RPL13P6, RP11-144C15.1, AC025263.3, ERICH3, RAB44, RTL1, CLCA4, KRTDAP, AC005779.2, MIPEPP3, PFN1P8, CSPG4P11, ADIRF, RP11-100G15.12, GUCY2C, TBC1D26, TAS2R12P, RP11-508N22.9
